ZNF430 (zinc finger protein 430)
Homo sapiens, ChIP-Atlas target genes

Method: ChIP-seq peaks within 1 kb of the transcription start site, averaged over public experiments; at most 1,000 genes are listed

Genes ranked by mean peak score (1000):
NPAS4, IQSEC3, XKR7, HTR5A, FEM1C, RAB37, RANBP3, GMPS, CELSR3, CPLX2, GLRA1, CHGB, L1CAM, BARHL1, INSM2, EPHA10, H4C12, MTRNR2L2, LHFPL5, ABCC6, GDAP1L1, KATNA1, GCFC2, NPPB, IRF9,
UNC80, SLC7A6OS, PRMT7, SNAP25, CDIP1, HPCA, MAPK8IP2, H4C11, UBE2Q1, MTRNR2L8, KDM3A, CNOT1, IKZF3, CHRNB2, KCNK12, EXD1, CHP1, NTSR2, TOMM5, CCDC92B, PTPRS, PTPRN, ENOSF1, COQ9, CIAPIN1,
OGDHL, LEMD3, HES3, TIGD1, EIF4E2, CHGA, VGF, ANXA9, SLC39A3, MMP24, SLC12A5, DNAJC6, ZSCAN30, SRRM3, HECTD1, SPOP, NEURL2, CTSA, SVOP, PMS2, AIMP2, ANK1, HEMK2, RABGGTA, ANKRD36C,
CHRM4, EVI5, SLC25A10, HDAC2, STMN3, KLF11, MARCHF4, STX16, RNF130, ANKRD36, AATF, RTN4, SEZ6, NRSN1, PMVK, H4C15, H4C14, KCNH6, FMNL3, VWC2L, SCFD1, SST, NRL, DCAF11, HBQ1,
GRM1, E2F6, RMND5A, FAM227B, DTWD1, TMEM181, ODC1, TMEM106B, SP5, CDK5RAP1, ABCA3, CMTR2, MOB4, MFF, OPRM1, EBAG9, PIK3R3, SCGN, RBM28, MED23, ZNF292, RAB3IP, SCRT2, PET117, KAT14,
FANCL, PCNA, DTD2, EPM2A, MTF2, XPA, SNRPB, RMDN2, DDX1, HMGA1, PTP4A2, STK25, ACTL6B, NUF2, NHLRC1, ZFYVE27, NDUFAF5, ESF1, AP3S2, RSPH3, USPL1, HMGB1, PDE4C, G6PC3, PLEKHM3,
EIF2D, CCDC88A, PPP1R3C, POLR2J3, TPH2, KANSL3, DDX18, LRRC59, SLC25A21, EIF4A3, NR1D1, PEX3, LRP2BP, HS3ST2, ANKRD37, ADAT2, TMEM242, TINF2, SCAMP5, PGRMC2, WTAP, SOD2, ANKAR, CCDC107, FRA10AC1,
PSMD3, SYP, ATIC, TENT4A, TRIM74, SAYSD1, RFC1, PUM2, COPS6, MIPOL1, CCNL1, PDE1C, MRPL44, SLC45A4, PGBD5, CENPA, SUN2, ZCCHC3, SLBP, TOMM34, GTF3C3, HAAO, MPHOSPH10, MCEE, ESYT3,
NSFL1C, CEP295, LRRC37A3, DNMT3A, MRPL38, LDHA, TBC1D13, DPY19L4, MTIF2, CERS6, USP14, SNRPB2, BTD, COPS7B, BAIAP2, RPL31, STX18, NOC3L, LPAR6, AKAIN1, AARS2, GPR6, GRM2, RBM45, FANCA,
USP4, SCRT1, TM9SF1, WDR74, TBCD, ACTR3, STAT3, NCOA3, UTP11, CYB5R4, ZNF337, GRIA2, POLR3E, HDAC4, CRLS1, ZNF219, SEC14L1, METTL9, PCK2, TRIP4, IPO4, ATP7B, ALG11, THUMPD2, HEATR5A,
LUC7L, AGPS, WDR36, NID1, PRDX1, SF3A2, POLE4, PLEKHJ1, TTPAL, GTF2H2C_2, DR1, NSUN5, GTF2H2, TMEM186, PMM2, PTPN23, NME1-NME2, NME1, TMA16, SULT1A4, SULT1A3, PTDSS1, MTERF3, GMCL1, BICDL1,
DHDDS, AIP, PTPN4, CPPED1, MIA2, RBM12, NPRL2, CYB561D2, CPNE1, PRMT5, VRK2, MC1R, MRPL58, EAPP, COX18, CLK1, ESCO1, CNPY3, AAR2, TUBGCP3, UNC13A, HDDC2, H4C3, NOL7, NBPF1,
CSTF1, AURKA, SLC25A13, TATDN3, NSL1, TMEM101, LMCD1, WDR35, SPHK1, DDX56, IFT38, LOC112694756, EEA1, VPS29, RAD9B, MYH7B, GTF2H2C, GSS, RPL27, NDUFAF1, FAN1, TRA2B, SLC16A3, PAQR4, RIF1,
MFAP3, FAM114A2, CRH, TEX14, RAD51C, CTNNB1, TEFM, ROMO1, NFS1, CPNE4, NUBP1, LAMP1, EXOC2, TBC1D19, SEC23A, MZT1, BORA, ZNF451, TCFL5, POLR2C, CWC25, CTSH, ABT1, ZNF23, KIAA1958,
HSDL2-AS1, H3C3, TSLIG3B, FEM1B, PSMF1, FAAH, TRAPPC6B, TARS3, BCL7B, AHI1, SPAG4, TSEN54, TMEM230, CASKIN2, ARL6IP1, ALKBH2, XKR9, TRMT6, SGTA, MCM8, LACTB2, SLC30A6, COPS8, RPS15A, PHF1,
VARS2, SPATA7, C6orf89, BRMS1L, TRPC4AP, ZC3H6, TNKS2, RTKN, RAD54L2, GPR158, SPRYD4, CFL2, H2BC17, H2AC17, GARS1, TTI1, RPRD1B, RBL1, GINS1, EFCAB13, CDCA7, ATR, TACO1, SLC35A3, NFATC3,
NFAT5, APMAP, PPP4R3B, KCNB1, PIKFYVE, DYM, TTC7A, NME6, MCFD2, BRWD3, ACAD9, SCG3, TDP2, MMP15, CTNNBL1, ACOT13, PSENEN, CDC16, NPDC1, SEZ6L2, ASPHD1, MARCHF7, RRP1B, HSF2BP, ALG1,
ZFR, CCDC66, ALG10B, NCOA5, KHDRBS1, ANAPC11, ALYREF, H4C8, EXOSC6, ACIN1, SECISBP2L, OPA1, DNAH14, SLC44A1, RANBP2, MRPL3, CKLF-CMTM1, CKLF, YARS1, TAP2, S100PBP, EFTUD2, DNAAF19, RPL37A, RNASEH1,
IER3IP1, CTXN2, CNTRL, C5, WDFY1, SMG1, SCAND1, GORASP2, FAM177A1, SNRPD1, RTN2, G2E3, FBXO33, UTS2R, COMMD1, CLVS1, ZNF843, VPS25, BIRC6, TSEN15, TAF3, POLR1H, HIBCH, SLC25A36, REXO5,
PRKDC, MRTFB, MCM4, MAP2K2, ERI2, VPS35L, STAT1, RAD50, CCT4, PYURF, PIGY, MRPS23, HERC3, CLN5, TBL3, SRARP, MTHFD1, CASC3, AKAP11, ZCCHC7, THNSL1, TMEM179, SRP68, OSBPL8, ERCC6,
NUP153, MTHFD2L, TJAP1, PCNX4, NUP54, H4C4, EDC4, SLC25A51, PDE11A, LDAH, KDM2A, DCP1A, DBI, C2orf76, SF3A3, MRPL45, KCTD5, DUS2, DDX28, AKAP10, WASHC4, DNAJC11, UBE2Z, TRMT11, SPNS1,
BAG2, PKP4, HEXA, EIF2B3, EEF2K, ANO10, ABHD5, DYNLT2, POLR3B, NSG2, ERMARD, CCDC126, SMIM26, NOB1, NDUFAB1, GPT2, CPQ, TNFRSF21, RAB5IF, DDX19A, RSL1D1, REX1BD, PHF20, FUS, AGGF1,
TMX3, KRI1, GXYLT1, TSLIG3A, CCDC102B, VTA1, NMBR, WDR33, NT5DC2, KDM1A, RUVBL1, EEFSEC, CD320, ZNF783, TPRKB, RBM18, MRRF, TIPIN, SUPT3H, OXSM, NUP62, NGLY1, IL4I1, DCAF10, ATF5,
POLR1B, LRIF1, PHF3, UBE2D3, SMARCD2, ITPRID2, HRH3, CISD2, TRMT61B, SPTSSA, PKLR, AHCY, TAB1, CTDP1, TMEM18, NAE1, DIABLO, MRPS31, HNRNPLL, H4C2, CUL7, CRB1, CFAP20, FOXN2, RIOK2,
EDEM2, DRG2, CTR9, CDIPT, ATP5F1E, AK2, ZSCAN26, STRADA, PNPT1, MRPS35, FAM133B, FAABTP, AP3B2, XYLB, TUBA1B, SLC24A1, INTS14, IDH3B, ZNF84, DNAJC10, ACYP2, RPS7, SEC62, RNF227, PLS1,
POFUT3, C14orf119, ARPP19, SLF2, SUMO1, SCAP, MIS18BP1, ZNF184, USP30, TMEM169, PECR, DPY30, CYP20A1, CNPPD1, CA5A, USP37, TANK, CNOT9, UBFD1, PBLD, MTX2, HNRNPH3, EARS2, UQCC1, SURF6,
METTL8, HNRNPF, DCAF17, COPB1, OXA1L, OTUD3, LIMS1, DDX19B, ZSWIM7, TTC19, RBM34, MRPL17, ACY1, TIMM21, NUDT15, GOLIM4, FBXO15, FAM149B1, ECD, TOMM22, GDI2, CALM1, ANKRD36B, PBK, GALK2,
EIF2S2, DHRS4, SRP54, NDUFA12, GINS3, ABCF1, ZNF473, VRK3, NXF1, IARS1, GPCPD1, MRPL21, IGHMBP2, THUMPD3, EIF3CL, EIF3C, CBFA2T2, PKIG, HBS1L, ZFPM1, TRIB1, SRSF6, RIOK1, NABP1, LAMTOR5,
CAGE1, BUD13, TBC1D15, ITGB3BP, FOXJ3, EFCAB7, UCHL5, THAP5, RO60, DNAJB9, DHX40, TRIM44, LARP1, H1-0, DDX5, ARF6, LOC110384692, CTDSPL, C4B_2, C4B, C4A, SUGT1, COCH, CCNC, TRDMT1,
SPATS2, RNMT, PSMD7, OTUD7B, MIMS1, TCAIM, TAF1B, SLC35F5, SMPD3, EIF3B, EBPL, CMTR1, AKR1A1, TRIM67, TRA2A, RUSF1, PLEKHG4, LAP3, GJA10, FITM2, MDP1, GPN1, EMC9, CCDC121, WSB1,
TPM3, DHRS4L2, BMS1, VCPKMT, TMEM41A, SNX5, MGME1, DYNLT4, RWDD1, RPL10A, IMPDH2, HM13, GFOD2, CDC73, BTBD19, UGGT1, IFT56, HNRNPC, GOPC, GGA2, GDAP1, DIMT1, ATG10, RPS20, RNF43,
NGEF, NCBP3, DDX39B, ANKEF1, TOP3B, SMC3, POLR3G, MBLAC2, VPS16, SGF29, PCED1A, MTHFS, HNRNPH1, HAUS4, TPR, PC, ODR4, MTHFD2, FRG1, PRKCE, MPHOSPH6, TTLL4, RGPD8, RGPD6, RGPD5,
KDM8, FAM162A, MIX23, ATXN2L, AARS1, TXNIP, REPS1, PPP3R1, MDC1, CYCS, ARL14EP, ZNF76, ZNF26, TTI2, NANP, LRP6, GEMIN2, COX10, URGCP, UBE2D4, NAA20, GBE1, CISD1, ACAP2, KMT2C,
GFPT1, MTHFD1L, HSPE1-MOB4, HSPE1, HSPD1, DNAJA2, CETN3, TOB2, RPL5, PRKAR1B, POGK, PMS1, ORMDL1, ENO1, USP15, SRSF2, RETSAT, PDS5A, MFSD11, MANBAL, KIF16B, ZNG1B, ZER1, VMP1, PTRH2,
MRPL53, FAM163B, ASPH, TOP1, RPL37, LTV1, ESD, DIXDC1, DARS1, TMEM268, SCAF11, RUNDC3A, LTBR, CDC27, UQCC6, ARFGAP3, SOS1, SF3B6, RAE1, RMP64, MOGAT1, LSM2, LATS1, HOMEZ, FAM228B,
C10orf88, PSME3, EEF1AKMT1, B3GAT3, SERPINB1, RPS6, GOT2, DENND6A, AGK, STK4, PYGB, P4HA1, NUS1, CDKN2AIP, UBAP2L, SIRT4, MMAA, FAM120B, COPS7A, CITED2, LTAP1, RTF2, RAP1GAP, PTCD1, SLX9,
CPSF4, CFDP1, ZNF778, ZNF232, TSLIG1, TP53I3, RBBP4, NUFIP2, KIFC1, APOB, ZNF248, SRSF7, PABPN1, MBIP, AVPI1, VPS72, DNAJC19, PRPF3, KRR1, EZH1, SDR39U1, SCAPER, GSTA4, GPR78, SACK1D,
SRFBP1, HUS1, GADD45A, CEP192, CIMIP6, PIGF, HSF4, HPCAL1, ELOVL3, CRIPT, ZCCHC4, WASHC2A, SNX17, SLC35H1, SLC35B3, PTGES3, NDUFS3, METTL5, KBTBD4, ICE2, EIF2B4, PSME4, PARL, MAPK6, KCTD18,
GLS2, BLOC1S1, USP40, SCG2, NDUFC2-KCTD14, NDUFC2, EXOG, ATG16L1, ZC3H7A, NOLC1, NADK2, LZTR1, UCKL1, TRMU, SLC22A4, SETD6, PAAF1, LOC728392, COA4, TMEM14A, PRKRA, PJVK, NET1, MRPL40, MMADHC,
HIRA, ABHD12, STIP1, RBBP9, HNRNPDL, ENOPH1, TRIM26, PRORP, PPP2R3C, NMS, HNRNPD, DNER, CRLF3, COPS2, BLOC1S6, AMZ2, SNRPC, MITD1, DCPS, ARFGEF2, NOP9, DHRS1, DCLRE1C, MTRFR, TOR1AIP1
